CTD Gene-Disease Associations
Organism: Homo sapiens
Source: Harmonizome
Disease-gene interactions from manually curated literature

## Fabry Disease
OMIM mapping confirmed by DO. [SN]. (Human Disease Ontology, DOID_14499)
Genes: GLA

## Lipoblastoma
Genes: PLAG1

## Myotilinopathy
Genes: MYOT

## Norrie disease
Norrie disease (ND) is a rare X-linked genetic vitreoretinal condition characterized by abnormal retinal development with congenital blindness. Common associated manifestations include sensorineural hearing loss and developmental delay, intellectual disability and/or behavioral disorders. (Orphanet Rare Disease Ontology, Orphanet_649)
Genes: NDP

## Iminoglycinuria
Genes: SLC36A2, SLC6A20, SLC6A19

## Jacobs syndrome
Genes: PRG4

## Glutathionuria
Genes: GGT1

## Metachondromatosis
Metachondromatosis (MC) is a rare disorder characterized by the presence of both multiple enchondromas and osteochondroma-like lesions. (Orphanet Rare Disease Ontology, Orphanet_2499)
Genes: PTPN11

## HIV Seropositivity
Genes: ALB

## Mulibrey Nanism
OMIM mapping confirmed by DO. [SN]. (Human Disease Ontology, DOID_0050436)
Genes: TRIM37

## Sarcosinemia
Genes: SARDH

## Freeman-Sheldon syndrome
A muscle tissue disease characterized by congenital joint contractures of hand and feet. (Human Disease Ontology, DOID_0050646)
Genes: MYH3

## Hajdu-Cheney Syndrome
OMIM mapping confirmed by DO. [SN]. (Human Disease Ontology, DOID_2736)
Genes: NOTCH2

## Parasomnias
Genes: GABRA1

## Timothy syndrome
An autosomal dominant disease that is characterized by cardiac, hand/foot, facial, and neurodevelopmental features. The two forms are type 1 (classic) and type 2, a rare form caused by mutations in a transcript variant of CACNA1C. (Human Disease Ontology, DOID_0060173)
Genes: CACNA1C

## Hyperlysinemias
Genes: AASS

## Wolfram Syndrome
A genetic disease that is characterized by diabetes mellitus, optic atrophy, and deafness as well as various other possible disorders and has_material_basis_in autosomal recessive inheritance of homozygous or compound heterozygous mutation in the gene encoding wolframin (WFS1). (Human Disease Ontology, DOID_10632)
Genes: WFS1

## Lathosterolosis
Lathosterolosis is an extremely rare inborn error of sterol biosynthesis characterized by facial dysmorphism, congenital anomalies (including limb and kidney anomalies), failure to thrive, developmental delay and liver disease. (Orphanet Rare Disease Ontology, Orphanet_46059)
Genes: SC5D

## Fucosidosis
OMIM mapping confirmed by DO. [SN]. (Human Disease Ontology, DOID_14500)
Genes: FUCA1

## Neuroferritinopathy
Neuroferritinopathy is a late-onset type of neurodegeneration with brain iron accumulation (NBIA; see this term) characterized by progressive chorea or dystonia and subtle cognitive deficits. (Orphanet Rare Disease Ontology, Orphanet_157846)
Genes: FTL

## Acheiropodia
OMIM mapping confirmed by DO. [SN]. (Human Disease Ontology, DOID_0050603)
Genes: LMBR1

## Anisomastia
Genes: ANMA

## Laryngismus
Genes: CRH, FOS, ICAM1

## Perry Syndrome
Perry syndrome is a rare inherited neurodegenerative disorder characterized by rapidly progressive early-onset parkinsonism, central hypoventilation, weight loss, insomnia and depression. (Orphanet Rare Disease Ontology, Orphanet_178509)
Genes: DCTN1

## Anisometropia
Genes: PTEN

## Barth Syndrome
A lipid metabolism disorder that has_material_basis_in X-linked inheritance of the tafazzin gene and is characterized by decreased production of an enzyme required to produce cardiolipin. (Human Disease Ontology, DOID_0050476)
Genes: TAFAZZIN

## Entamoebiasis
A parasitic protozoa infectious disease that involves infection caused by the amoeba Entamoeba histolytica. Amebic invasion of the intestinal lining causes dysentery, colitis or diarrhea. The infection can also spread through the blood to the liver and, rarely, to the lungs, brain or other organs. (Human Disease Ontology, DOID_9181)
Genes: IL1B, IL10, IFNG, IL6, IL5, IL2

## Hoarseness
Hoarseness refers to a change in the pitch or quality of the voice, with the voice sounding weak, very breathy, scratchy, or husky. (Human Phenotype Ontology, HP_0001609)
Genes: GSTP1, ABCB1

## Gas Poisoning
Genes: IL6, CXCL1, IL1B, TNF, BAX, JUN

## Paraphilias
Genes: PRL

